Organism: Homo sapiens
Source: Enrichr library Jensen COMPARTMENTS
Set type: proteins located in a subcellular compartment
Resource: http://compartments.jensenlab.org/

Genes (20):
- 5S
- ARPP21 (cAMP regulated phosphoprotein 21)
- CSH1 (chorionic somatomammotropin hormone 1)
- DHRS4 (dehydrogenase/reductase 4)
- FDX1 (ferredoxin 1)
- FDXR (ferredoxin reductase)
- FES (FES proto-oncogene, tyrosine kinase)
- GREM1 (gremlin 1, DAN family BMP antagonist)
- IL24 (interleukin 24)
- LGALS3BP (galectin 3 binding protein)
- MGAM (maltase-glucoamylase)
- MON1A (MON1 vesicular trafficking associated A)
- MT-CYB (mitochondrially encoded cytochrome b)
- NME1-NME2 (NME1-NME2 readthrough)
- PDGFB (platelet derived growth factor subunit B)
- PSCA (prostate stem cell antigen)
- RAD51 (RAD51 recombinase)
- RNASE3 (ribonuclease A family member 3)
- SNRNP27 (small nuclear ribonucleoprotein U4/U6.U5 subunit 27)
- TWIST1 (twist family bHLH transcription factor 1)

Set: Chlorosome
